Gene set: PMC9313491-ADVS-9-2201436-s004.xlsx-GSCs-Supplementary Table 4 Genes Up-Regulated In GSCs Under Tri-Culture Conditions Relative To Mono-Culture
Species: Homo sapiens
Database: Enrichr library Rummagene signatures
Study: PMC9313491
Set type: gene sets mined from supplementary tables of open-access papers
Resource: https://rummagene.com/

Labelled up (464):
ABCA2, ABCC3, ABLIM3, ACADVL, ACAT2, ACP7, ACSL1, ACSS2, ACTA2, ADAMTS7, ADAMTS9, ADAT2, ADGRE2, ADGRE5, ADGRG3, ADPRHL1, ADSS1, AK7, AKR1B1, AKR1C1, AKR1C2, AKR1C3, AKR1C4, ALDH3B1, ALDOC,
ALOXE3, ANGPTL4, ANKRD1, ANKRD13B, ANO7, ANPEP, AOX1, AP1M2, APOC1, APOE, APP, AREG, ARHGEF28, ARL4A, ARSA, ASS1, B3GAT3, B3GNT5, B4GALNT1, BCL6, BGN, BMP1, BMP8A, BMP8B, BNC1,
BST2, C1QL1, C1QTNF1, C3, CA12, CA9, CACNA1G, CAD, CCBE1, CCDC78, CCDC80, CCN1, CCN2, CD1D, CD46, CD7, CDA, CDCA7, CDH13, CEBPD, CELSR1, CFAP95, CHGB, CHSY3, CIAO1,
CISD3, CLDN5, CLMP, CLYBL, CMKLR1, COL14A1, COL22A1, COL4A6, COL5A1, COL6A1, COL6A2, COL6A3, COL8A1, COL8A2, COL9A3, COLGALT1, CPD, CPE, CPNE7, CPXM1, CRYAB, CST3, CTSO, CTSW, CUL4B,
CYB5A, CYP1B1, CYP51A1, CYTH3, CYYR1, DAW1, DCHS1, DCN, DGCR6, DGCR6L, DHCR24, DHCR7, DHRSX, DLC1, DNER, DPEP1, DPP4, DPT, DPYD, DRAXIN, DRC12, DUSP1, DUSP23, EBI3, EBP,
EFNA5, EHD2, ELOVL5, ELOVL6, EMID1, ENPP2, EPHX1, EREG, ERG28, ERGIC1, ERMP1, ERRFI1, EVA1C, F3, FABP3, FADS2, FAM43B, FASN, FBLN1, FBLN2, FBLN7, FBXO17, FBXO2, FBXO4, FCGRT,
FDFT1, FDPS, FGFR4, FIBCD1, FKBP5, FN1, FNDC11, FOXQ1, FPR1, FRMD3, FRY, FSTL3, FXYD2, FXYD6, FXYD6P3, GAA, GALK1, GALNT15, GALNT6, GAREM1, GAS6, GATA3, GCNT1, GDF5, GGT5,
GLP2R, GLUL, GNA14, GPC1, GPR137C, GPR143, GRAMD2B, GSN, GTF2H2, GTF2H2C, GTF2H2C_2, H6PD, HAGHL, HCN2, HIF3A, HLA-DMA, HMGA2, HMGCR, HMGCS1, HPCAL4, HPDL, HRCT1, HS3ST3B1, HSD11B1, HSD17B12,
HSD17B7, HSF2BP, HSPA2, HSPG2, HTRA1, IDUA, IGFBP2, IGFBP4, IGFBP7, IGSF8, IL18R1, IL1R1, IL20RA, IL27RA, IL6R, IMPA2, INAFM1, INSIG1, IRAK3, IRX3, ITGA10, ITGA3, ITGB3BP, JADE2, JAM2,
JPH2, KCNIP3, KCNMB4, KDELR3, KDR, KIFC2, KLF11, KLF9, KNTC1, KRT33A, KYAT1, L3HYPDH, LAMB2, LAMC1, LCP1, LDB2, LDLR, LGALS3, LGALSL, LGR6, LRFN4, LRP8, LSP1, LTBP2, LY6E,
LY6K, LYNX1, LYNX1-SLURP2, MACIR, MAFB, MAL, MAML2, MAOA, MAP3K6, MCAM, ME1, MEIS3, MEIS3P1, MEIS3P2, MFAP4, MFGE8, MGLL, MGST1, MICA, MICB, MLPH, MMAB, MMP19, MMP28, MMP9,
MPZL2, MRC2, MRGPRF, MSMO1, MSMP, MT1X, MT2A, MTARC1, MTLN, MTUS2, MUC1, MVD, MVK, NAAA, NABP1, NADK2, NAGLU, NANOS1, NAV2, NCOA3, NFKBIA, NID2, NIPAL2, NLN, NNMT,
NOTCH3, NOTUM, NPW, NRK, NSDHL, NT5M, NTN4, NUCB1, NUDT8, OGFRL1, OLAH, OLFML2A, OPHN1, P3H4, PACS2, PCED1A, PCNX1, PCOLCE2, PCSK9, PCYOX1L, PCYT2, PDCD1LG2, PDE4A, PDE6A, PDGFRA,
PDIA5, PDLIM3, PER1, PGGHG, PIDD1, PIR, PKDCC, PLA2R1, PLSCR4, PLXNA2, PLXNC1, PNPLA3, POMGNT1, PPP1R3F, PRSS35, PRXL2A, PTPRM, PTPRO, PUM3, RAET1E, RAET1G, RAET1L, RAMP1, RANBP3L, RAP1GAP2,
RAPH1, RARRES2, RASGRP2, RCN3, REEP6, RERG, RETREG1, RNF213, RORA, S100A8, S100A9, S1PR3, SAA1, SAA2, SAA4, SAMD11, SAMSN1, SARDH, SC5D, SCARB1, SCD, SCFD2, SDHAF4, SECTM1, SEPTIN4,
SERPINA1, SERPINA5, SERPINE1, SH3BP5, SHANK3, SHROOM2, SLAMF8, SLC13A3, SLC19A2, SLC1A3, SLC20A1, SLC25A18, SLC25A43, SLC26A2, SLC27A5, SLC29A2, SLC33A2, SLC35H1, SLC38A10, SLC44A1, SLC45A1, SLC66A3, SLC67A1, SLC7A8, SLCO4C1,
SLITRK5, SLPI, SNAI2, SNCA, SNED1, SPIDR, SPINT1, SQLE, SQOR, SREBF2, SRGN, SRPX2, ST3GAL6, ST6GAL1, ST8SIA6, STEAP1, STEAP1B, STEAP2, STEAP3, STK17B, STXBP2, SYT17, TANC2, TBC1D2, TBXAS1,
TGFBR3L, THBS2, THEM6, THSD4, TIMP4, TIPARP, TIPE3, TM2D1, TM7SF2, TMEM168, TMEM54, TMEM60, TMEM97, TMIGD3, TMTC1, TNFRSF10A, TNFRSF10B, TNFRSF10C, TNFRSF10D, TNNT1, TPCN1, TPD52L1, TRAPPC6A, TRIM13, TRIM47,
TRIM56, TRPC1, TRPV2, TSC22D3, TTC39C, TUBA1A, TUBA4A, TXNDC16, TXNIP, UROS, VIPR1, WDR13, WNT6, ZFP36
